Organism: Homo sapiens
Source: Enrichr library Jensen TISSUES
Set type: genes or proteins expressed in a tissue or cell type
Resource: http://tissues.jensenlab.org/

Genes (9):
- BEX2 (brain expressed X-linked 2)
- BEX1 (brain expressed X-linked 1)
- S100A5 (S100 calcium binding protein A5)
- CNGA4 (cyclic nucleotide gated channel subunit alpha 4)
- CNGB1 (cyclic nucleotide gated channel subunit beta 1)
- OR2J2 (olfactory receptor family 2 subfamily J member 2)
- ANO2 (anoctamin 2)
- GNGT2 (G protein subunit gamma transducin 2)
- UMODL1 (uromodulin like 1)

Gene list: Olfactory_receptor_neuron
